# thrombocytopenia 9

Organism: Homo sapiens
Source: GenCC gene-disease validity submissions

Genes (1):
- THPO (thrombopoietin): strong (autosomal dominant, PanelApp Australia) PMID:9425899 PMID:10583217

Identifier: MONDO:0957572
